# regulation of cellular component biogenesis

Organism: Homo sapiens
Source: Harmonizome dataset GO Biological Process Annotations 2025
Set type: biological process
Association: gene-biological process associations from curated gene annotations
Measurement: association by literature curation

Any process that modulates the frequency, rate or extent of cellular component biogenesis, a process that results in the biosynthesis of constituent macromolecules, assembly, and arrangement of constituent parts of a cellular component. (Gene Ontology, GO_0044087)

Genes (38):
SNCAIP, APOE, TANK, VPS11, RAP1A, FAM110C, RAPGEF1, TJP1, MSN, BBS10, DAB2IP, HCFC1, TIE1, ANKRA2, METTL18, BAG5, AGXT, NF2, PINK1, GFAP, IRGM, HSPA8, EZR, NOTCH1, PTPN11,
CD36, RAP1B, SLC48A1, RDX, HJURP, INSM1, RAPGEF2, HSP90AA1, ROCK2, ROCK1, NCLN, CCL19, LATS1

Link: http://amigo.geneontology.org/amigo/term/GO:0044087
